GO0000012 single strand break repair
Homo sapiens, miEAA, miRWalk GO mature

microRNAs (27):
- hsa-miR-193b-3p
- hsa-miR-186-5p
- hsa-miR-449b-5p
- hsa-miR-215-5p
- hsa-miR-217-5p
- hsa-miR-16-5p
- hsa-miR-128-3p
- hsa-miR-26b-5p
- hsa-miR-92b-3p
- hsa-miR-181b-5p
- hsa-miR-1-3p
- hsa-miR-449a
- hsa-miR-132-3p
- hsa-miR-331-3p
- hsa-miR-320a-3p
- hsa-miR-9-5p
- hsa-let-7c-5p
- hsa-miR-181a-5p
- hsa-miR-216a-5p
- hsa-miR-124-3p
- hsa-miR-199a-5p
- hsa-miR-181c-5p
- hsa-miR-7-5p
- hsa-miR-34a-5p
- hsa-miR-342-3p
- hsa-miR-138-5p
- hsa-miR-192-5p
